# convergent extension involved in axis elongation

Organism: Danio rerio
Source: Gene Ontology annotations
Aspect: biological process
Evidence codes: IEA electronic annotation; IGI genetic interaction; IMP mutant phenotype

The morphogenetic process in which an epithelium narrows along one axis and lengthens in a perpendicular axis contributing to the lengthening of the axis of an organism.

Genes annotated directly (23):
- akap12b (A-kinase anchoring protein 12b): acts upstream of or within, IMP PMID:17575056
- ap2a1 (adaptor related protein complex 2 subunit alpha 1): acts upstream of or within, IMP PMID:34480404
- dact2 (dishevelled binding antagonist of beta catenin 2): acts upstream of or within, IMP PMID:39570288
- dvl3a (dishevelled segment polarity protein 3a): acts upstream of or within, IGI with klhl12, ZFIN:ZDB-MRPHLNO-060724-2 PMID:16547521; IGI with ZFIN:ZDB-MRPHLNO-060724-1, ZFIN:ZDB-MRPHLNO-060724-2 PMID:16547521
- fcho1 (FCH and mu domain containing endocytic adaptor 1): acts upstream of or within, IGI with ZFIN:ZDB-MRPHLNO-120608-1, ZFIN:ZDB-MRPHLNO-120614-7 PMID:34480404 | involved in, IEA
- fcho2 (FCH and mu domain containing endocytic adaptor 2): acts upstream of or within, IGI with ZFIN:ZDB-MRPHLNO-120608-1, ZFIN:ZDB-MRPHLNO-120614-7 PMID:34480404 | involved in, IEA
- hdac1 (histone deacetylase 1): acts upstream of or within, IMP PMID:17716875
- klhl12 (kelch like family member 12): acts upstream of or within, IGI with ZFIN:ZDB-MRPHLNO-060724-1 PMID:16547521; IGI with ZFIN:ZDB-MRPHLNO-060724-2 PMID:16547521
- mpzl1l (myelin protein zero-like 1 like): acts upstream of or within, IMP PMID:24865967
- nphp4 (nephronophthisis 4): acts upstream of or within, IMP PMID:21498478
- pigp (phosphatidylinositol glycan anchor biosynthesis, class P): acts upstream of or within, IMP PMID:19465602
- ppp1cb (protein phosphatase 1, catalytic subunit, beta isozyme): acts upstream of or within, IGI with ZFIN:ZDB-MRPHLNO-101006-1, ZFIN:ZDB-MRPHLNO-140102-1, ZFIN:ZDB-MRPHLNO-140102-2 PMID:24040418; IGI with ZFIN:ZDB-MRPHLNO-140102-1, ZFIN:ZDB-MRPHLNO-140102-2 PMID:24040418; IMP PMID:24040418
- ppp1cbl (protein phosphatase 1, catalytic subunit, beta isoform, like): acts upstream of or within, IGI with ZFIN:ZDB-MRPHLNO-101006-1, ZFIN:ZDB-MRPHLNO-140102-1, ZFIN:ZDB-MRPHLNO-140102-2 PMID:24040418; IGI with ZFIN:ZDB-MRPHLNO-140102-1, ZFIN:ZDB-MRPHLNO-140102-2 PMID:24040418; IMP PMID:24040418
- ryk (receptor like tyrosine kinase): acts upstream of or within, IGI with ZFIN:ZDB-MRPHLNO-090915-1, ZFIN:ZDB-MRPHLNO-100805-1 PMID:20660632; IMP PMID:20660632; IMP PMID:22773843
- smad2 (SMAD family member 2): acts upstream of or within, IGI with hnrnpa1b, rpl22 PMID:28076796; IGI with hnrnpa1b, rpl22, rpl22l1 PMID:28076796; IGI with hnrnpa1b, rpl22l1 PMID:28076796; IGI with rpl22 PMID:28076796; 2 more
- swap70b (switching B cell complex subunit SWAP70b): acts upstream of or within, IGI with rhoaa, ZFIN:ZDB-MRPHLNO-140306-3 PMID:24177263
- tbxta (T-box transcription factor Ta): acts upstream of or within, IGI with ZFIN:ZDB-GENO-080512-4 PMID:14660439; IGI with ZFIN:ZDB-GENO-080512-6 PMID:14660439
- tmem67 (transmembrane protein 67): acts upstream of or within, IMP PMID:23393159
- tpbg1b (trophoblast glycoprotein 1b): acts upstream of or within, IGI with wnt5b PMID:22100263
- vangl2 (VANGL planar cell polarity protein 2): acts upstream of or within, IMP PMID:9007236
- wnt11f2 (wnt 11, family member 2): acts upstream of or within, IGI with swap70b, ZFIN:ZDB-MRPHLNO-041217-10 PMID:24177263; IMP PMID:24177263
- wnt5b (wingless-type MMTV integration site family, member 5b): acts upstream of or within, IGI with ZFIN:ZDB-GENO-080512-4 PMID:14660439; IGI with ZFIN:ZDB-MRPHLNO-090915-1, ZFIN:ZDB-MRPHLNO-100805-1 PMID:20660632; IMP PMID:20660632; IGI with tpbg1b PMID:22100263
- zeb2a (zinc finger E-box binding homeobox 2a): acts upstream of or within, IGI with ZFIN:ZDB-MRPHLNO-080717-3, ZFIN:ZDB-MRPHLNO-080717-5 PMID:18351671; IGI with ZFIN:ZDB-MRPHLNO-080717-4, ZFIN:ZDB-MRPHLNO-080717-6 PMID:18351671

Identifier: GO:0060028
Parent terms: is a convergent extension; part of axis elongation
